# Smooth muscle cell, Carotid artery

Organism: Mus musculus
Source: CellMarker 2.0
Tissue: Carotid artery
Condition: normal

Marker genes (3):
- Speg (SPEG complex locus): experiment (PMID 33326796)
- Myl9 (myosin, light polypeptide 9, regulatory): experiment (PMID 33326796)
- Cnn1 (calponin 1): experiment (PMID 33326796)

Cell Ontology: CL:0000192
Papers: Endothelial Reprogramming by Disturbed Flow Revealed by Single-Cell RNA and Chromatin Accessibility Study. Cell reports 2020 (PMID 33326796)
